KEGG_GLYCOSPHINGOLIPID_BIOSYNTHESIS_GANGLIO_SERIES
Homo sapiens, MSigDB 2026.2.Hs, KEGG legacy pathways

Glycosphingolipid biosynthesis - ganglio series

Exact source: hsa00604

Members (15):
B3GALT4, B4GALNT1, GLB1, HEXA, HEXB, SLC33A1, ST3GAL1, ST3GAL2, ST3GAL5, ST6GALNAC3, ST6GALNAC4, ST6GALNAC5, ST6GALNAC6, ST8SIA1, ST8SIA5
